Rift Valley fever virus glycoprotein
Homo sapiens, Enrichr library Virus-Host PPI P-HIPSTer 2020

Set type: human proteins that interact, or are predicted to interact, with a virus or viral protein
Resource: http://phipster.org/

Genes (20):
AP2A1, BAG3, ESR1, FN1, GRB2, ITGA4, RB1, RBL1, RBL2, SRC, STAT1, STAT3, VCAM1, VHL, YWHAB, YWHAE, YWHAG, YWHAH, YWHAQ, YWHAZ
